Phenotype: absent retina ganglion cell
Species: Mus musculus
Database: Mouse Genome Informatics, Mammalian Phenotype annotations of single-gene genotypes
Description: absence of ganglion neurons located in the innermost nuclear layer of the retina of that receive visual information from photoreceptors via various intermediate cells such as bipolar cells, amacrine cells, and horizontal cells; axons from these cells form the optic nerve and connect mainly to the lateral geniculate nucleus (LGN) and to the suprachiasmatic nucleus in the brain
Identifier: MP:0008068
Synonyms: absent retinal ganglion cell
Parent terms: is a decreased retina ganglion cell number

Genes whose perturbation gives this phenotype (1):
- Atoh7 (atonal bHLH transcription factor 7): Atoh7<tm1Gla>/Atoh7<tm1Gla> PMID:11493566; Atoh7<tm1Gan>/Atoh7<tm1Gan> PMID:18787067
